pyridoxine-dependent epilepsy
Rattus norvegicus, Rat Genome Database disease ontology annotations

An epilepsy that is characterized by intractable seizures within the first weeks to months of life that are not controlled with antiepileptic drugs but respond both clinically and electrographically to large daily supplements of pyridoxine.

Identifier: DOID:0080768
Synonyms: EPD; PDE; pyridoxine dependency; pyridoxine dependency with seizures; pyridoxine-dependent seizures; vitamin B6-dependent seizures
Parent terms: is a autosomal recessive disease; is a early-onset epilepsy
Child terms with annotated genes: early-onset vitamin B6-dependent epilepsy 4 (1); early-onset vitamin B6-dependent epilepsy 1 (1)
Evidence codes: ISO sequence orthology; ISS sequence or structural similarity

Genes annotated directly (4):
- Aldh7a1 (aldehyde dehydrogenase 7 family, member A1): ISO from ClinVar PMID:16159904; ISO from ClinVar PMID:16199547; ISO from CTD PMID:28087462; 1 more
- Grin2a (glutamate ionotropic receptor NMDA type subunit 2A): ISO from ClinVar PMID:25741868
- Plpbp (pyridoxal phosphate binding protein): ISO from CTD
- Pnkp (polynucleotide kinase 3'-phosphatase): ISO from ClinVar PMID:25741868
